Organism: Gallus gallus
Source: Gene Ontology annotations
Aspect: biological process
Evidence codes: IEA electronic annotation

Genes annotated directly (1):
- IL10 (interleukin 10): involved in, IEA

Further genes annotated to more specific terms (70):
C1QTNF1, MTOR, LOC428593, PRKCE, ABHD17A, SMOC2, CNTF, WISP1, MMRN1, CAV1, KLKB1, SRSF6, VIL1, HBEGF, ANO6, THBS1, FIGNL2, HRAS, HPSE, CD109, CASK, MYLK, EMILIN2, STK24, AJAP1,
FGB, EPHA4, PTEN, OPN5, ADRA2A, FGL1B, PLG, ITGB1, PHLDB2, CD9, NFE2L2, STAT3, RREB1, A0A8V0XX09, EXTL3, F3, PTPRS, HRG, ANXA1, FERMT1, LOC121109863, DSG2, CRK, FERMT2, INPP5F,
SH2B3, TMEM97, SERPINF2, CD36, ARFGEF1, FOXA2, MYOZ1, ST3GAL4, TFPI, DMTN, F2, FGG, SERPINE2, PTPN6, FGA, KANK1, KNG1, SCARF1, EPHB2, CPB2

GO term: regulation of response to wounding
Any process that modulates the frequency, rate or extent of response to wounding.
Identifier: GO:1903034
Synonyms: regulation of physiological response to wounding
Parent terms: is a regulation of response to stress
Regulates: regulates response to wounding
Child terms with annotated genes: regulation of axon regeneration (7); regulation of wound healing (60); regulation of inflammatory response to wounding (4); negative regulation of response to wounding (32); positive regulation of response to wounding (32)
